positive regulation of L-arginine import across plasma membrane
Candida dubliniensis CD36, Gene Ontology annotations

Any process that activates or increases the frequency, rate or extent of L-arginine import across plasma membrane.

Identifier: GO:1905589
Synonyms: activation of L-arginine uptake; positive regulation of L-arginine import into cell; positive regulation of L-arginine uptake; up regulation of L-arginine import; up regulation of L-arginine uptake; up-regulation of L-arginine import
Parent terms: is a positive regulation of organic acid transport; is a positive regulation of transmembrane transport; is a positive regulation of amino acid transport; is a regulation of L-arginine import across plasma membrane
Regulates: positively regulates L-arginine import across plasma membrane
Aspect: biological process
Evidence codes: IEA electronic annotation

Genes annotated directly (2):
- TSC2 (Tsc2p): acts upstream of or within, IEA
- RHB1 (putative GTPase): acts upstream of or within, IEA
